neuromyelitis optica
Homo sapiens, Harmonizome dataset DISEASES Text-mining Gene-Disease Association Evidence Scores

A central nervous system disease characterized by acute neuritis located_in eye and demyelination located_in optic nerve and located_in spinal cord. (Human Disease Ontology, DOID_8869)

Set type: disease
Association: gene-disease associations from automated text-mining of biomedical literature
Measurement: association by text-mining

Genes (73):
AQP4 MOG IFNB1 MBP TNFSF13B HCRT CNTN2 MIP LGI1 PELO HLA-DPB1 NFASC GFAP AQP1 DPYSL5 ENTREP3 OPN3 IL6 IL6R TAX1BP1 RANGRF CIC CD19 JCHAIN CXCL13
S100B TNFSF13 CCNDBP1 SLC1A2 CD27 TTK NEFH DENND2B CD4 CXCR3 RTN4 CD52 IL17A MAG GPC5 CD180 MUSK SULT1A4 IL31RA TNFSF12 CYP7A1 RANBP2 RICTOR HLA-DQA1 NPAT
HLA-DQA2 ALB ADSS2 HLA-C KCNJ10 HMGB1 ITGA4 CCL4 IFI30 MARCHF7 GJB6 TXNDC9 OR2AG1 GJA1 HSPG2 AQP2 PGAM1 ELANE AVP C4A KCNA4 KCNJ12 CYCS
